# Mbd2 (methyl-CpG binding domain protein 2)

Organism: Mus musculus
Source: TransmiR v3, ChIP-seq

Level 1: binding at a predicted promoter (2):
- mmu-mir-101c
- mmu-mir-6236
